Organism: Homo sapiens
Source: ChEA3 tissue library, ovary
Content: genes co-expressed with the factor in samples of this tissue

Co-expressed genes (300):
FOS, FOSB, ZFAND5, NR4A1, TAB3, DPYSL3, TCAF1, C3orf36, MCL1, PTGS2, EGR1, FKBP5, KLHL4, DHCR24, TNFSF11, NR5A2, UGP2, PRKAR2B, HPCAL4, APPL2, TMEM200A, GASK1B, NPTX2, ZEB2, IL6ST,
RTL9, SLC6A6, ATP1A1, KIF13B, TMEM229A, SPHKAP, SLC46A3, MFSD6, NT5C1A, SLC47A1, SLCO2A1, TECRL, PLP1, ZFP36, KLF6, SEMA3A, NPY2R, SRPX, PXYLP1, ECE1, GREB1, GLDN, CTB-50E14.5, STAR, SFRP5,
HSD11B1, FHOD3, DCAF12L2, ACSL4, PORCN, HS2ST1, CUL4B, ARHGAP20, NREP, SMARCA1, RPL17P46, CITED1, PRKX, EGR2, SORBS2, GARIN4, ST3GAL4, ALDH3A2, EGR3, MAP3K5, ZNF275, ELK1, RUNX2, NOBOX, ENTPD6,
RP11-1113L8.2, GPC6, AQP2, HSPG2, ADAMTS9, WI2-1896O14.1, THBS4, RP11-815D16.1, TMX4, CST2, JUNB, CMAS, CD99, MBOAT4, RP11-364B14.3, NUDT16, ZNF189, AC013461.1, FLRT2, HSD3B2, OCRL, BNIP3L, PLA2G4A, CPM, AMOTL1,
RGL1, TMEM229B, RP1-229K20.5, GATA6, SDK1, PPP1R15B, PWWP3B, WIPF3, RDX, CCDC69, RHOU, LINGO2, ITPR1, RAB20, FOXO1, FNDC4, AADAC, RP11-217F16.1, ACAN, LCN9, DUSP1, MGARP, CSDC2, CHST3, RP5-1055C14.6,
FDX1, ALAD, ELOVL5, PEG3, ADORA2BP1, PCNX1, SUN2, RAPGEF4, JCAD, GPC1, RAB11FIP3, RP11-809N8.5, HSD3BP1, EGR4, CITED2, CHST7, HIF1A, FUT4, PRRG1, FOSL2, RP11-12D5.2, TMEM164, ELAPOR2, CCKBR, CYP51A1P2,
C2CD2, TGM4, INHA, C1orf141, ADAMTS1, UBE2FP1, PCSK6, SCARB1, HSPB3, CCBE1, TMEM150C, LRAT, RHOB, SAMHD1, LRRC8C, CSGALNACT1, LRRC8A, USP13, PKP2, GATA4, AOC3, PRKCH, GREB1L, AMMECR1, SERINC3,
TOX2, VCF1, FLVCR2, SIMC1, MORF4L2, TFE3, PTPRN, DIRAS3, C11orf96, CYP11A1, ME2, AC110754.3, ESYT2, LL0XNC01-37G1.2, SCD, WASF1, PPP1R15A, NSG1, TRPC3, DUSP6, MRO, MYO1B, WDR44, NDFIP1, PLEKHH1,
UBA1, MERTK, PHF10, ADPRH, FLNB, SRPX2, HDC, ACSS3, GAPDHP74, SMIM3, KL, NECAB2, BMP3, PRKCA, CCDC6, TCAF2P1, NPR3, MEIS3P2, PTPRG, HMGCR, GRB14, RP1-206D15.5, ARL5AP3, PTGES, FGFBP2,
ATF3, SMC6, KIAA1958, BTG2, TMEM37, MAN1A1, CDC14B, ARHGAP6, CYP51A1, GNS, CTB-16J4.1, PAM, SCML2P2, ARHGEF6, MTCO1P39, SOCS5, PCGF5, STOM, ARHGAP42, GSTA4, SETDB2, LPL, LDLR, RPL21P133, NEK7,
MTATP6P11, TCAF1P1, ACSS1, RP11-155G14.5, UBR3, IRAK3, BBS12, WNK3, MSMO1, GRAMD1B, CYP2AB1P, NCOA1, NTS, POT1, SYN1, SOCS3, PER1, PROK1, RP11-446H18.1, PANX1, ITPRID2, MTMR2, RASD1, TNFAIP3, ARL6IP1,
RP11-269G24.7, MDFIC, MRTFA, PSD3, MRAP, TET3, LHCGR, DCAF8L2, TSPYL4, TBC1D9B, NFIL3, CRISPLD2, MMD, ACE2, SERINC1, FGF12, SSX2IP, AASS, RP11-498D10.8, RP11-3B12.4, ANKRD22, FRMD8, AFF4, KLF4, HMGCS1

Transcription factor: JUN (Jun proto-oncogene, AP-1 transcription factor subunit)
